# Goblet Cells

Organism: Homo sapiens
Source: Enrichr library PanglaoDB Augmented 2021
Set type: marker genes of a cell type
Resource: https://panglaodb.se/

Genes (122):
ACE2, ADH1C, AGR2, AGR3, ALPI, APOBEC1, AQP3, ARL14, ATOH1, ATP2C2, B3GNT3, BACE2, BICDL2, C1orf210, C9orf152, CAPN13, CAPN8, CAPN9, CBLC, CDH17, CDON, CDX1, CDX2, CEACAM5, CEACAM6,
CEACAM7, CLCA1, CLDN3, CLDN4, CLDN7, CLRN3, CREB3L1, DEFA5, DMBT1, DUOXA2, EHF, ELF3, ENTPD8, EPCAM, EPS8L3, FAM3D, FCGBP, FUT3, FXYD3, GALNT12, GPX2, GUCA2A, GUCA2B, HSD11B2, IHH,
IL22RA1, ISX, ITLN1, KLK1, KRT19, KRT20, KRT7, KRT8, LAD1, LGALS4, LRRC26, LRRC31, MANF, MEP1A, MISP, MOGAT2, MS4A8, MST1R, MUC13, MUC17, MUC2, MUC4, MUC5AC, MUC5B, NHERF4,
NLRP6, OTOGL, OVOL2, PDIA5, PHGR1, PIGR, PKP3, PLA2G10, PPP1R14D, PRR15, PRR15L, PRSS8, RAB25, RBBP8NL, REG1A, REG3A, REG4, REP15, RETNLB, RNF186, S100A14, SACK1E, SCNN1A, SI, SLC13A2,
SLC26A3, SLC44A4, SLC9A8, SMIM22, SPDEF, SPINK4, TFF1, TFF3, TJP3, TMC4, TMEM207, TMIGD1, TMPRSS2, TPSG1, TRIM31, TSPAN1, TSPAN8, UCN3, UGT1A10, UGT1A8, USH1C, ZG16
